pathological
Homo sapiens, Harmonizome dataset Phosphosite Textmining Biological Term Annotations

Set type: biological term
Association: protein-biological term associations by occurrence of biological term in abstracts of publications describing phosphosite on protein
Measurement: association by text-mining

Genes (143):
ACACA, AGTR1, AKT1, APOL1, APP, APPL1, ARHGDIA, ASIC1, ATF1, ATF2, ATM, BCL2, BRAF, CACNA1C, CAMK2A, CAV1, CDH1, CDH5, CDK5, CDKN1B, CHEK1, CREB1, CTNNB1, CTTN, DAPK1,
DLG4, DPYSL2, DYRK2, EGFR, ELK1, EPHA3, ERBB2, ESR1, EZR, FBXW7, FLT3, FOXO3, FRS2, FTH1, GABBR2, GATA4, GJA1, GLI2, GRIK2, GRIN2A, GRIN2B, GRK2, GSK3A, GSK3B, GUCY1B1,
H2AX, HDAC5, HRH1, HSPB1, HTT, IRAK1BP1, IRS1, JUN, KARS1, KCNJ3, KDR, KRT8, LPCAT2, MAP1LC3A, MAP3K5, MAPK1, MAPK10, MAPK14, MAPK3, MAPK8, MAPK9, MAPKAPK2, MAPT, MARK2, MCU,
MDM2, MLKL, MMP14, MMP2, MSN, MTOR, MYL9, NFATC4, NFE2L2, NFKBIA, NOL3, NOS1, NOS3, NPHS1, NR3C1, OPRK1, PAK1, PAK2, PDPK1, PKN1, PLCG1, PPP2CA, PPP3CA, PRKAA1, PRKD1,
PSMA3, PTK2, PTK2B, PXN, RACGAP1, RCAN1, RDX, RIPK3, RPL13A, RPS6, RPS6KA1, RPS6KB1, RYR2, SLC12A1, SLC12A5, SLC1A2, SLC9A1, SMC1A, SNCA, SP1, SPAG5, SPHK1, SRC, STAT1, STAT3,
STAT5A, STK4, STXBP1, SYN1, TARDBP, TEK, TH, TP53, TPM1, TPPP, TRAF1, TRIM28, TRPC6, TRPM8, TRPV1, VASP, VAV3, YAP1
